Increased susceptibility to fractures
Homo sapiens, Human Phenotype Ontology gene annotations

An abnormally increased tendency to fractures of bones caused by an abnormal reduction in bone strength that is generally associated with an increased risk of fracture.

Identifier: HP:0002659
Synonyms: Abnormal susceptibility to fractures; Bone fragility; Frequent broken bones; Increased bone fragility; Increased tendency to fractures
Parent terms: is a Abnormal musculoskeletal physiology
Child terms with annotated genes: Painless fractures due to injury (8); Pathologic fracture (63); Recurrent fractures (141); Bowing of limbs due to multiple fractures (4); Multiple prenatal fractures (19)

Genes with this phenotype in their diseases (69):
- ACVR1 (activin A receptor type 1): Fibrodysplasia ossificans progressiva (ORPHA:337, frequent)
- ALPL (alkaline phosphatase, biomineralization associated): adult hypophosphatasia (OMIM:146300); infantile hypophosphatasia (OMIM:241500)
- ANO5 (anoctamin 5): gnathodiaphyseal dysplasia (OMIM:166260)
- ANTXR2 (ANTXR cell adhesion molecule 2): Infantile systemic hyalinosis (ORPHA:2176, very frequent)
- ARMC5 (armadillo repeat containing 5): Cushing syndrome due to bilateral macronodular adrenocortical disease (ORPHA:189427, occasional)
- ASXL1 (ASXL transcriptional regulator 1): Systemic mastocytosis with associated hematologic neoplasm (ORPHA:98849, occasional)
- B3GALT6 (beta-1,3-galactosyltransferase 6): Ehlers-Danlos syndrome, spondylodysplastic type, 2 (OMIM:615349, 8/10)
- BRAF (B-Raf proto-oncogene, serine/threonine kinase): Craniopharyngioma (ORPHA:54595, occasional)
- CDKN1B (cyclin dependent kinase inhibitor 1B): Multiple endocrine neoplasia type 1 (ORPHA:652, occasional)
- CDKN2B (cyclin dependent kinase inhibitor 2B): Multiple endocrine neoplasia type 1 (ORPHA:652, occasional)
- CHRNA1 (cholinergic receptor nicotinic alpha 1 subunit): lethal multiple pterygium syndrome (OMIM:253290)
- CHRND (cholinergic receptor nicotinic delta subunit): lethal multiple pterygium syndrome (OMIM:253290)
- CHRNG (cholinergic receptor nicotinic gamma subunit): lethal multiple pterygium syndrome (OMIM:253290)
- CLCN7 (Cl-/H+ antiporter 7): Intermediate osteopetrosis (ORPHA:210110, frequent)
- COL1A1 (collagen type I alpha 1 chain): osteogenesis imperfecta type 1 (OMIM:166200, 1/1); Ehlers-Danlos syndrome, arthrochalasia type (OMIM:130060); osteogenesis imperfecta type 4 (OMIM:166220); 1 more
- COL1A2 (collagen type I alpha 2 chain): osteogenesis imperfecta type 4 (OMIM:166220); Arthrochalasia Ehlers-Danlos syndrome (ORPHA:1899, frequent)
- COL2A1 (collagen type II alpha 1 chain): Spondylometaphyseal dysplasia, 'corner fracture' type (ORPHA:93315, very rare)
- CTC1 (CST telomere replication complex component 1): cerebroretinal microangiopathy with calcifications and cysts 1 (OMIM:612199)
- CTNNB1 (catenin beta 1): Craniopharyngioma (ORPHA:54595, occasional)
- CTSK (cathepsin K): Pycnodysostosis (ORPHA:763, frequent)
- CYP27A1 (cytochrome P450 family 27 subfamily A member 1): Cerebrotendinous xanthomatosis (ORPHA:909, occasional)
- CYP27B1 (cytochrome P450 family 27 subfamily B member 1): Hypocalcemic vitamin D-dependent rickets (ORPHA:289157, very frequent)
- CYP2R1 (cytochrome P450 family 2 subfamily R member 1): Hypocalcemic vitamin D-dependent rickets (ORPHA:289157, very frequent)
- EHHADH (enoyl-CoA hydratase and 3-hydroxyacyl CoA dehydrogenase): Primary Fanconi renotubular syndrome (ORPHA:3337, frequent)
- FGFR1 (fibroblast growth factor receptor 1): osteoglophonic dysplasia (OMIM:166250)
- FKBP10 (FKBP prolyl isomerase 10): Bruck syndrome 1 (OMIM:259450, 2/2); osteogenesis imperfecta type 11 (OMIM:610968, 3/3)
- FN1 (fibronectin 1): Spondylometaphyseal dysplasia, 'corner fracture' type (ORPHA:93315, very rare)
- GATM (glycine amidinotransferase): Primary Fanconi renotubular syndrome (ORPHA:3337, frequent)
- GBA1 (glucosylceramidase beta 1): Gaucher disease type 3 (ORPHA:77261, very frequent)
- GNAS (GNAS complex locus): Cushing syndrome due to bilateral macronodular adrenocortical disease (ORPHA:189427, occasional)
- GORAB (golgin, RAB6 interacting): geroderma osteodysplasticum (OMIM:231070)
- HBB (hemoglobin subunit beta): Beta-thalassemia intermedia (ORPHA:231222, frequent)
- HGD (homogentisate 1,2-dioxygenase): Alkaptonuria (ORPHA:56, occasional)
- HNRNPA1 (heterogeneous nuclear ribonucleoprotein A1): Inclusion body myopathy with Paget disease of bone and frontotemporal dementia (ORPHA:52430, occasional)
- HNRNPA2B1 (heterogeneous nuclear ribonucleoprotein A2/B1): Inclusion body myopathy with Paget disease of bone and frontotemporal dementia (ORPHA:52430, occasional)
- IL6ST (interleukin 6 cytokine family signal transducer): hyper-IgE recurrent infection syndrome 4A, autosomal dominant (OMIM:619752, 4/11)
- KCNJ6 (potassium inwardly rectifying channel subfamily J member 6): Keppen-Lubinsky syndrome (ORPHA:435628, occasional)
- KDM1A (lysine demethylase 1A): Cushing syndrome due to bilateral macronodular adrenocortical disease (ORPHA:189427, occasional)
- KIT (KIT proto-oncogene, receptor tyrosine kinase): Systemic mastocytosis with associated hematologic neoplasm (ORPHA:98849, occasional)
- LPIN2 (lipin 2): Majeed syndrome (ORPHA:77297, occasional)
- LRP5 (LDL receptor related protein 5): osteoporosis-pseudoglioma syndrome (OMIM:259770, 5/5); Osteoporosis-pseudoglioma syndrome (ORPHA:2788, very frequent)
- MEN1 (menin 1): Multiple endocrine neoplasia type 1 (ORPHA:652, occasional)
- MMP14 (matrix metallopeptidase 14): Multicentric osteolysis-nodulosis-arthropathy spectrum (ORPHA:371428, occasional)
- MMP2 (matrix metallopeptidase 2): Multicentric osteolysis-nodulosis-arthropathy spectrum (ORPHA:371428, occasional)
- MPV17 (mitochondrial inner membrane protein MPV17): mitochondrial DNA depletion syndrome 6 (hepatocerebral type) (OMIM:256810)
- NDUFAF6 (NADH:ubiquinone oxidoreductase complex assembly factor 6): Primary Fanconi renotubular syndrome (ORPHA:3337, frequent)
- NFIX (nuclear factor I X): Marshall-Smith syndrome (ORPHA:561, frequent)
- NGLY1 (N-glycanase 1): Alacrimia-choreoathetosis-liver dysfunction syndrome (ORPHA:404454, frequent)
- NHERF1 (NHERF family PDZ scaffold protein 1): hypophosphatemic nephrolithiasis/osteoporosis 2 (OMIM:612287)
- PANK2 (pantothenate kinase 2): Classic pantothenate kinase-associated neurodegeneration (ORPHA:216866, frequent)
- PLEKHM1 (pleckstrin homology and RUN domain containing M1): Intermediate osteopetrosis (ORPHA:210110, frequent)
- PLOD2 (procollagen-lysine,2-oxoglutarate 5-dioxygenase 2): Bruck syndrome 2 (OMIM:609220)
- PRDM5 (PR/SET domain 5): Brittle cornea syndrome (ORPHA:90354, occasional)
- RIN2 (Ras and Rab interactor 2): RIN2 syndrome (ORPHA:217335, occasional)
- RUNX2 (RUNX family transcription factor 2): cleidocranial dysplasia 1 (OMIM:119600)
- SATB2 (SATB homeobox 2): SATB2-associated syndrome due to a chromosomal rearrangement (ORPHA:251028, occasional)
- SERPINF1 (serpin family F member 1): osteogenesis imperfecta type 6 (OMIM:613982, 4/4)
- SFRP4 (secreted frizzled related protein 4): Pyle disease (ORPHA:3005, frequent)
- SLC34A1 (solute carrier family 34 member 1): hypophosphatemic nephrolithiasis/osteoporosis 1 (OMIM:612286); Primary Fanconi renotubular syndrome (ORPHA:3337, frequent)
- SLC37A4 (solute carrier family 37 member 4): Glycogen storage disease due to glucose-6-phosphatase deficiency type Ib (ORPHA:79259, occasional)
- SRSF2 (serine and arginine rich splicing factor 2): Systemic mastocytosis with associated hematologic neoplasm (ORPHA:98849, occasional)
- TCIRG1 (T cell immune regulator 1, ATPase H+ transporting V0 subunit a3): Intermediate osteopetrosis (ORPHA:210110, frequent)
- TET2 (tet methylcytosine dioxygenase 2): Systemic mastocytosis with associated hematologic neoplasm (ORPHA:98849, occasional)
- TIMM8A (translocase of inner mitochondrial membrane 8A): deafness dystonia syndrome (OMIM:304700)
- TMEM38B (transmembrane protein 38B): osteogenesis imperfecta type 14 (OMIM:615066)
- TNFRSF11A (TNF receptor superfamily member 11a): Paget disease of bone 2, early-onset (OMIM:602080, 1/1)
- VCP (valosin containing protein): Inclusion body myopathy with Paget disease of bone and frontotemporal dementia (ORPHA:52430, occasional)
- YY1AP1 (YY1 associated protein 1): Grange syndrome (ORPHA:79094, very frequent); grange syndrome (OMIM:602531)
- ZNF469 (zinc finger protein 469): Brittle cornea syndrome (ORPHA:90354, occasional)

Further genes annotated to more specific terms (170):
NGF, EFEMP2, ATL1, LMO1, COPB2, GNPTAB, CTNND2, BANF1, SLC34A3, LRRC8C, HABP2, STAT3, SMPD1, RETREG1, NDNF, MYH3, NEB, ZFHX2, ATL3, SPARC, SPTLC2, SGMS2, TREM2, SEMA3A, WRAP53,
HRAS, TRIP11, WNT1, FZD4, KRAS, CCND1, TNFSF11, SP7, UNC45A, LBR, VPS33B, POT1, VDR, FOXE1, P3H1, SLC29A3, TAPT1, GLE1, NOTCH2, TNFRSF11B, BMP1, TP53, TRPV6, UROS, NOP10,
MYCN, EMILIN1, ADAMTSL2, RB1, KDELR2, VIPAS39, HS6ST1, B2M, MBTPS2, P4HB, ELP1, CBL, TPM3, CRTAP, FLRT3, PHOX2B, DKK1, KLHL41, IDH1, CHEK2, IER3IP1, CA2, TINF2, MOGS, SOX9,
NHP2, GK, TERC, PARN, ALK, IDH2, LIN28B, WNK1, FGF8, RUNX1, WNT3A, PROK2, ANOS1, NTRK1, TRIP4, AGXT, SNX10, TYMS, CCDC134, ZNF687, B4GALT7, FBLN5, SMS, HESX1, SQSTM1,
RRM2B, PDGFRB, OCRL, DUSP6, ATP7A, LMOD3, PHLDB1, SCARB2, ATP7B, FEZF1, CREB3L1, ACTA1, TACR3, CLTCL1, TERT, KIF1A, IRX5, PYCR1, AGA, CASR, MET, PTH1R, CHST3, IFITM5, WDR11,
PROKR2, TENT5A, TBCD, USB1, PTEN, EMX2, B3GAT3, FGF17, ASCC1, SPRY4, CBS, PLOD3, DKC1, CLCN5, PPIB, RTEL1, MESD, ACD, IL17RD, LIFR, MIR2861, HACE1, SEC24D, SOX10, RECQL4,
TYROBP, SLC7A7, SLC4A2, NRAS, ADAMTS2, SCN9A, SPTLC1, MTAP, SEMA5A, CHD7, DCC, LTBP1, CHD6, CCDC141, SLC4A1, NPM1, COL11A1, MINPP1, OSTM1, KLHL40
